Organism: Schizosaccharomyces pombe
Source: Gene Ontology annotations
Aspect: cellular component
Evidence codes: IBA biological aspect of ancestor; IDA direct assay; IEA electronic annotation; IPI physical interaction

Genes annotated directly (8):
- nse1 (Smc5-6 complex ubiquitin-protein ligase E3 subunit Nse1): part of, IDA PMID:12966087; IDA PMID:15331764; IPI PMID:16478984; IEA; 1 more
- nse2 (Smc5-6 complex non-SMC SUMO ligase subunit Nse2): part of, IDA PMID:12966087; IDA PMID:15331764; IPI PMID:16478984; IEA; 1 more
- nse3 (Smc5-6 complex non-SMC MAGE family subunit Nse3): part of, IDA PMID:15331764; IPI PMID:16478984
- nse4 (non-structural maintenance of chromosome element 4): part of, IDA PMID:15485909; IPI PMID:16478984; IEA; IBA
- nse5 (Smc5-6 complex non-SMC subunit Nse5): part of, IDA PMID:16478984
- nse6 (Smc5-6 complex non-SMC subunit Nse6): part of, IDA PMID:16478984
- smc5 (Smc5-6 complex SMC P-loop ATPase subunit Smc5): part of, IDA PMID:10747036; IDA PMID:12966087; IDA PMID:15331764; IPI PMID:16478984; 3 more
- smc6 (Smc5-6 complex SMC P-loop ATPase subunit Smc6): part of, IDA PMID:10747036; IDA PMID:12966087; IDA PMID:15331764; IPI PMID:16478984; 2 more

GO term: Smc5-Smc6 complex
A conserved complex that contains a heterodimer of SMC proteins (Smc5p and Smc6p, or homologs thereof) and several other proteins, and is involved in DNA repair and maintaining cell cycle arrest following DNA damage. In S. cerevisiae, this is an octameric complex called Mms21-Smc5-Smc6 complex, with at least five of its subunits conserved in fission yeast and humans.
Identifier: GO:0030915
Parent terms: is a SUMO ligase complex; part of condensed chromosome
